Relations of Homo sapiens TSHZ1 in MSigDB transcription factor motif sets, through Pathway Commons

TSHZ1 has its expression controlled by SMAD1.